Organism: Caenorhabditis elegans
Source: WormEnrichr library GO Biological Process GeneRIF Predicted zscore
Set type: genes predicted for the term from their co-expression with genes already linked to it

Genes (200):
aat-5, abts-3, acy-1, adm-2, aex-3, akap-1, ark-1, atgp-1, avr-14, B0198.3, bam-2, bug-1, C11E4.6, C14A4.12, C24A8.6, C29H12.6, C35E7.2, C35E7.4, C46H11.10, cah-6, camt-1, ccb-1, ceh-18, ckk-1, ckr-2,
clip-1, cpna-5, csnk-1, ctbp-1, daf-16, daf-4, daf-5, dep-1, DH11.5, dip-2, dkf-2, dlk-1, dmd-6, dmsr-1, dop-5, dyc-1, dyn-1, egl-19, egl-2, egl-30, egl-44, egl-8, exc-5, exc-7, F07C6.4,
F10E7.9, F21C10.3, F21D12.3, F26F12.3, F28C1.3, F28E10.1, F32B5.7, F33G12.6, F43B10.1, F54E4.3, F57A8.1, F58D5.5, feh-1, fmil-1, frm-3, frm-7, gbb-1, gfrl-1, gid-2, gpb-1, gpcp-1, H10E21.5, hda-4, hif-1, hlh-30,
ilcr-1, inx-1, inx-10, jip-1, jnk-1, jph-1, K02A6.3, K05F1.6, K09F5.6, K10C3.4, kin-1, kin-2, kin-29, kin-36, klc-2, klu-1, ldb-1, lec-3, let-756, lgc-39, lin-14, lin-59, lst-2, M02E1.1, M03C11.1,
mapk-15, mef-2, mig-39, miz-1, mnk-1, mpz-1, mvk-1, nep-11, nep-26, nfki-1, nhr-1, nhr-14, nhr-19, nhr-3, nhr-4, nhr-45, nhr-6, nhr-88, nlg-1, nrx-1, olrn-1, pac-1, pde-3, pde-4, pdfr-1,
pef-1, pitp-1, pkc-1, plc-1, plx-2, pqn-18, ptl-1, ptp-1, ptp-3, qui-1, R04E5.8, R05G6.10, R06C1.6, rbf-1, rga-6, rgs-1, rgs-6, rig-3, rpy-1, sad-1, saeg-1, sem-4, sipa-1, slo-1, sma-9,
smp-1, snf-11, soc-2, sol-1, spv-1, srr-4, sup-37, syd-1, syx-2, T12A7.2, T13H5.1, T14B1.1, T28B11.1, T28D6.4, tag-180, tax-6, toe-4, uig-1, unc-1, unc-10, unc-103, unc-13, unc-14, unc-16, unc-18,
unc-2, unc-36, unc-41, unc-43, unc-49, unc-53, unc-7, unc-73, unc-79, unc-80, unc-9, unc-94, unc-96, vhp-1, W03G11.4, W06H8.6, xbx-5, Y43F8C.3, Y54G2A.26, Y97E10AR.1, zag-1, ZC190.4, ZC443.3, zfh-2, zfp-1

Gene list: regulation of MAPK cascade (GO:0043408)
